GO term: intercalated disc
Species: Xenopus laevis
Database: Gene Ontology annotations
Description: A complex cell-cell junction at which myofibrils terminate in cardiomyocytes; mediates mechanical and electrochemical integration between individual cardiomyocytes. The intercalated disc contains regions of tight mechanical attachment (fasciae adherentes and desmosomes) and electrical coupling (gap junctions) between adjacent cells.
Identifier: GO:0014704
Synonyms: intercalated disk
Parent terms: is a cell-cell contact zone
Aspect: cellular component
Evidence codes: IDA direct assay; IEA electronic annotation; ISS sequence or structural similarity

Genes annotated directly (7):
- cdh2.L (cadherin 2 L homeolog): located in, ISS
- ctnnb1.L (catenin beta 1 L homeolog): located in, IDA PMID:18682726
- des.S (desmin, gene 1 S homeolog): located in, ISS
- gja1.L (gap junction protein alpha 1 L homeolog): located in, ISS
- pkp2.L (plakophilin 2 L homeolog): located in, IEA
- scn5a.L (sodium channel, voltage gated, type V alpha subunit L homeolog): located in, IEA
- scn5a.S (sodium channel, voltage gated, type V alpha subunit S homeolog): located in, IEA
